# purine ribonucleotide catabolic process

Organism: Canis lupus familiaris
Source: Gene Ontology annotations
Aspect: biological process
Evidence codes: IBA biological aspect of ancestor; IEA electronic annotation

The chemical reactions and pathways resulting in the breakdown of a purine ribonucleotide, a compound consisting of ribonucleoside (a purine base linked to a ribose sugar) esterified with a phosphate group at either the 3' or 5'-hydroxyl group of the sugar.

Genes annotated directly (1):
- PDE2A (phosphodiesterase 2A): involved in, IEA

Genes annotated directly: involved in, IBA (5):
A0A8I3MHN8, A0A8I3NMM1, LOC106559724, LOC100684571, A0A8I3MKR6

Further genes annotated to more specific terms (93):
PKM ENTPD1 GAPDH A0A8I3P6L0 PFKL A0A8I3P771 HK3 A0A8I3P4M1 A0A8I3QBL2 LOC119877479 NT5C1B PNP A0A8I3RUK5 PDE9A A0A8I3MEA4 PGAM1 A0A8I3NQC7 NUDT3 ALDOC A0A8I3PH64 ENO2 A0A8I3PZE8 A0A8I3N362 BPGM HK1
A0A8I3P8C1 PDE8A A0A8I3MNX6 A0A8I3NSX3 A0A8I3P3Q2 HK2 A0A8I3PS87 ALDOA LOC100683724 PDE5A ADPGK A0A8I3N486 ALDOB A0A8I3P8S6 NUDT18 URAD PFKP A0A8I3S0H7 ENO1 PKLR NUDT4 A0A8I3ML02 LOC119879134 PDE4C A0A8I3P2H8
NT5C1A LOC106560188 ENTPD4 UCP2 ENO3 NT5E LOC477441 XDH A0A8I3PT58 A0A8I3RTT0 A0A8I3Q7R7 A0A8I3N6A4 A0A8I3N1E7 LOC106558132 LOC102151775 PGAM2 GAPDHS PFKM A0A8I3N5H2 ADA A0A8I3S9R2 LOC102154094 PDE4D PDE8B LOC481849
TPI1 PDE4A PDE4B A0A8I3S562 NT5C PGK1 A0A8I3NBV4 GCK PGK2 ENO4 LOC100688969 HKDC1 A0A8I3QPR4 A0A8I3MN01 LOC106558049 A0A8I3PHH5 HPRT1 GPI

Identifier: GO:0009154
Synonyms: purine ribonucleotide breakdown; purine ribonucleotide catabolism; purine ribonucleotide degradation
Parent terms: is a purine nucleotide catabolic process; is a purine ribonucleotide metabolic process; is a ribonucleotide catabolic process
Child terms with annotated genes: AMP catabolic process (6); cAMP catabolic process (6); IMP catabolic process (5); ADP catabolic process (71); GMP catabolic process (4); cGMP catabolic process (4); GDP catabolic process (2); adenosine 5'-(hexahydrogen pentaphosphate) catabolic process (3)
